regulation of blood coagulation
Rattus norvegicus, Gene Ontology annotations

Any process that modulates the frequency, rate or extent of blood coagulation.

Identifier: GO:0030193
Parent terms: is a regulation of response to external stimulus; is a regulation of coagulation; is a regulation of wound healing; is a regulation of hemostasis
Regulates: regulates blood coagulation
Child terms with annotated genes: positive regulation of blood coagulation (26); negative regulation of blood coagulation (41); regulation of fibrinolysis (12)
Aspect: biological process
Evidence codes: IEA electronic annotation; IMP mutant phenotype; ISO sequence orthology; ISS sequence or structural similarity

Genes annotated directly (10):
- Ephb2 (Eph receptor B2): involved in, IEA; ISO
- Vkorc1 (vitamin K epoxide reductase complex, subunit 1): involved in, IMP PMID:14765194
- Hrgl1 (histidine-rich glycoprotein like 1): involved in, ISS; ISO
- F11 (coagulation factor XI): acts upstream of or within, ISO
- Cav1 (caveolin 1): involved in, ISO
- F2r (coagulation factor II (thrombin) receptor): involved in, ISO
- Apoh (apolipoprotein H): acts upstream of or within, ISO
- Hrg (histidine-rich glycoprotein): involved in, ISS; ISO
- Foxa2 (forkhead box A2): involved in, ISO
- F2rl1 (F2R like trypsin receptor 1): involved in, IEA; ISO

Further genes annotated to more specific terms (56):
Adamts18 Adtrp Alox12 Ano6 Anxa2 Anxa5 Apoe C1qtnf1 Cd36 Cd36l1 Cd9 Ceacam1 Cpb2 Emilin2 Enpp4 F12 F2 F3 F7 Fga Fgb Fgg Gp1ba Gp5 Hpse
Klkb1 Kng1 Kng2 Kng2l1 LOC134486712 Nfe2l2 Pdgfa Pdgfb Pdgfra Pf4 Plau Plg Prdx2 Prkcd Prkg1 Proc S100a9 Serpine1 Serpine2 Serpinf2 Sh2b3 St3gal4 Tbxa2r Tfpi Thbd
Thbs1 Tmx1 Tspan8 Ubash3b Vtn Vwf
